# DNA-directed RNA polymerase complex

Organism: Sus scrofa
Source: Gene Ontology annotations
Aspect: cellular component
Evidence codes: IEA electronic annotation

A protein complex that possesses DNA-directed RNA polymerase activity.

Genes annotated directly (2):
- POLR3B (RNA polymerase III subunit B): part of, IEA
- POLR3C (RNA polymerase III subunit C): part of, IEA

Further genes annotated to more specific terms (88):
- GTF2A2 (general transcription factor IIA subunit 2)
- TAF5L (TATA-box binding protein associated factor 5 like)
- POLR3F (RNA polymerase III subunit F)
- TAF4B (TATA-box binding protein associated factor 4b)
- TAF4 (TATA-box binding protein associated factor 4)
- TAF7 (TATA-box binding protein associated factor 7)
- TAF7L (TATA-box binding protein associated factor 7 like)
- PRIM1 (DNA primase subunit 1)
- SLC2A12 (solute carrier family 2 member 12)
- A0A8W4FLZ6
- GTF2A1 (general transcription factor IIA subunit 1)
- CDC73 (cell division cycle 73)
- CTR9 (CTR9 homolog, Paf1/RNA polymerase II complex component)
- GTF2E2 (general transcription factor IIE subunit 2)
- POLR2B (RNA polymerase II subunit B)
- A0A287B4W4
- MNAT1 (MNAT1 component of CDK activating kinase)
- TAF3 (TATA-box binding protein associated factor 3)
- A0A8W4FA63
- POLR2A (RNA polymerase II subunit A)
- TAF6 (TATA-box binding protein associated factor 6)
- POLR2F (RNA polymerase II, I and III subunit F)
- GTF2B (general transcription factor IIB)
- A0A287ARI6
- TAF13 (TATA-box binding protein associated factor 13)
- RTF1 (RTF1 homolog, Paf1/RNA polymerase II complex component)
- LOC100156985 (DNA-directed RNA polymerases I, II, and III subunit RPABC5 pseudogene)
- TAF9B (TATA-box binding protein associated factor 9b)
- POLR1G (RNA polymerase I subunit G)
- POLR1C (RNA polymerase I and III subunit C)
- GTF2F2 (general transcription factor IIF subunit 2)
- TUFT1 (tuftelin 1)
- POLA1 (DNA polymerase alpha 1, catalytic subunit)
- MYZAP (myocardial zonula adherens protein)
- TWNK (twinkle mtDNA helicase)
- PAF1 (PAF1 homolog, Paf1/RNA polymerase II complex component)
- TAF2 (TATA-box binding protein associated factor 2)
- TADA3 (transcriptional adaptor 3)
- POLR1F (RNA polymerase I subunit F)
- POLR1B (RNA polymerase I subunit B)
- POLR3D (RNA polymerase III subunit D)
- TAF10 (TATA-box binding protein associated factor 10)
- F1SBB9
- A0A287BNZ4
- POLR1A (RNA polymerase I subunit A)
- POLR3E (RNA polymerase III subunit E)
- POLR3GL (RNA polymerase III subunit GL)
- TAF5 (TATA-box binding protein associated factor 5)
- GTF2H1 (general transcription factor IIH subunit 1)
- POLR2E (RNA polymerase II, I and III subunit E)
- POLR2M (RNA polymerase II subunit M)
- A0A286ZZK3
- GTF2H2C (GTF2H2 family member C)
- TAF8 (TATA-box binding protein associated factor 8)
- TAF6L (TATA-box binding protein associated factor 6 like)
- GTF2H3 (general transcription factor IIH subunit 3)
- GTF2H4 (general transcription factor IIH subunit 4)
- LEO1 (LEO1 homolog, Paf1/RNA polymerase II complex component)
- POLR2C (RNA polymerase II subunit C)
- GTF2A1L (general transcription factor IIA subunit 1 like)
- GTF2E1 (general transcription factor IIE subunit 1)
- ERCC3 (ERCC excision repair 3, TFIIH core complex helicase subunit)
- A0A8W4F9T1
- TAF12 (TATA-box binding protein associated factor 12)
- TAF11 (TATA-box binding protein associated factor 11)
- A0A8W4F929
- KAT2A (lysine acetyltransferase 2A)
- CDK7 (cyclin dependent kinase 7)
- CCNH (cyclin H)
- POLR1H (RNA polymerase I subunit H)
- POLR2G (RNA polymerase II subunit G)
- POLR1D (RNA polymerase I and III subunit D)
- TPST1 (tyrosylprotein sulfotransferase 1)
- POLR3A (RNA polymerase III subunit A)
- GTF2F1 (general transcription factor IIF subunit 1)
- A0A287BPL9
- PRIM2 (DNA primase subunit 2)
- POLR2K (RNA polymerase II, I and III subunit K)
- POLR3K (RNA polymerase III subunit K)
- GTF2H5 (general transcription factor IIH subunit 5)
- PEX2 (peroxisomal biogenesis factor 2)
- POLR1E (RNA polymerase I subunit E)
- POLR2I (RNA polymerase II subunit I)
- POLA2 (DNA polymerase alpha 2, accessory subunit)
- POLR2L (RNA polymerase II, I and III subunit L)
- POLR2J (RNA polymerase II subunit J)
- TAF9 (TATA-box binding protein associated factor 9)
- TCEA1 (transcription elongation factor A1)

Identifier: GO:0000428
Parent terms: is a RNA polymerase complex
Child terms with annotated genes: RNA polymerase III complex (19); RNA polymerase I complex (13); nuclear DNA-directed RNA polymerase complex (70)
